Organism: Homo sapiens
Source: Gene Ontology annotations
Aspect: molecular function
Evidence codes: IBA biological aspect of ancestor; IEA electronic annotation; ISS sequence or structural similarity

Genes annotated directly (1):
- HES1 (hes family bHLH transcription factor 1): enables, ISS (has input UniProtKB:P35428); ISS; IBA; IEA

GO term: N-box binding
Binding to an N-box, a DNA motif with the consensus sequence CACNAG that is found in the promoters of genes expressed preferentially at synapses.
Identifier: GO:0071820
Synonyms: N box binding; N-box promoter binding
Parent terms: is a RNA polymerase II cis-regulatory region sequence-specific DNA binding
